Gene set: Amyotonia congenita
Species: Homo sapiens
Database: Enrichr library Rare Diseases GeneRIF ARCHS4 Predictions
Set type: genes associated with a disease
Resource: https://www.ncbi.nlm.nih.gov/gene/about-generif

Genes (200):
AC013461.1, ACADVL, ACO2, ACTA1, ACTN2, ADSS1, AGPAT3, AKT1S1, ALPK3, AMPD1, ANAPC2, ANKRD23, ANKRD52, APOBEC2, ARHGEF11, ASB10, ASB2, ATP2A1, ATP2A2, BAG6, BIN1, BLTP2, BTBD1, C10orf71, CA3,
CACNA1S, CACNG1, CARM1, CASQ1, CDC42BPB, CENPB, CH17-472G23.4, CHMP4B, CKM, CKMT2, CLIC5, CLPTM1, CLUH, CMTR1, CMYA5, COQ8A, CORO6, COX6A2, CRAT, CSRP3, DCAF6, DHRS7C, DLST, DNASE1L1, DUSP13B,
DVL1, EHBP1L1, EIF4G1, ENO3, ESRRA, FBP2, FBXO40, FHL1, FHL3, FHOD1, FITM1, FLII, FYCO1, GBF1, GRINA, GYS1, HDLBP, HJV, HSPB6, HSPB8, ILRUN, INF2, INPPL1, JPH2, KCNJ12,
KIF13A, KIF1C, KLHL38, KLHL40, KLHL41, LAMP1, LDB3, LDHD, LMOD2, LRRC14B, LRRC39, MAP4, MAPKAPK2, MB, MEF2D, MFN2, MINK1, MPRIP, MYADML2, MYBPC1, MYBPC2, MYF6, MYH2, MYL1, MYLK2,
MYO18A, MYOM1, MYOM2, MYOM3, MYOT, MYOZ1, MYPN, NEB, NEURL4, NFE2L1, NOP9, NRAP, NT5C1A, NUCB1, OBSCN, OGDH, OPTN, PACSIN3, PDE4DIP, PDLIM3, PEBP4, PERM1, PFKFB1, PGAM2, PGM1,
PHRF1, PLEKHM2, PLPP7, PPDPFL, PPP1R3A, PPP1R3C, PRKACA, PROB1, PTPA, PYGM, RAB35, RAPGEF1, RP11-766F14.2, RPL3L, RPL7P3, RPTOR, RTN2, RYR1, SBF1, SCAF1, SCN4A, SDF4, SEC61A1, SGCA, SGCG,
SHISA4, SLN, SMCO1, SMG5, SMTNL1, SMTNL2, SMYD1, SNTA1, SPEG, SRL, STAC3, STYXL2, SUPT6H, SVIL, SYNM, SYNPO, SYPL2, SZRD1, TAOK2, TCAP, TCEA3, TLN1, TMEM38A, TMEM52, TMEM63B,
TMOD4, TNIP1, TNNC1, TNNC2, TNNI2, TNNT1, TNNT3, TPCN1, TPM2, TRDN, TRIM54, TRIP10, TXLNB, UCP3, UNC45B, UPF1, USP13, USP19, WDTC1, WI2-1896O14.1, XIRP2, YBX3, ZBTB47, ZDHHC5, ZNF865
